# EFAROXAN

Organism: Homo sapiens
Source: Probes & Drugs

Targets (11):
- NPSR1 (neuropeptide S receptor 1): biochemical pActivity 5.3
- ADRA1D (adrenoceptor alpha 1D): biochemical pActivity 5.91
- ADRA2B (adrenoceptor alpha 2B): biochemical pActivity 7.29
- ADRA2A (adrenoceptor alpha 2A): biochemical pActivity 7.29
- ADRA1A (adrenoceptor alpha 1A): biochemical pActivity 5.91
- LMNA (lamin A/C): biochemical pActivity 7.3
- ADRA2C (adrenoceptor alpha 2C): biochemical pActivity 7.29
- SMN1 (survival of motor neuron 1, telomeric): biochemical pActivity 4.8
- AMPC: biochemical pActivity 5.2
- NISCH (nischarin): biochemical pActivity 7.28; cellular pActivity 7.14
- ADRA1B (adrenoceptor alpha 1B): biochemical pActivity 5.91
